# GO0008138 protein tyrosine serine threonine phosphatase activity

Organism: Rattus norvegicus
Source: miEAA, miRWalk GO mature

microRNAs (3):
- rno-miR-494-3p
- rno-miR-21-5p
- rno-miR-132-3p
